# GO0003208 cardiac ventricle morphogenesis

Organism: Rattus norvegicus
Source: miEAA, miRWalk GO mature

microRNAs (1):
- rno-miR-34a-5p
